Kinase: MAPK1.ERK2 (mitogen-activated protein kinase 1)
Species: Homo sapiens
Database: PTMsigDB
Category: kinase substrate sites from in vitro kinase-to-phosphosite screens

Substrates and sites (320):
- TCF12: S79; S67
- NFKB1: S727
- OGFR: S378
- RRM1: S559
- CNOT12: S712; S228; S1385; S1297; S691; S695; S601
- PPP2CA: S212
- SPR: S145
- ARID1B: T505
- HNRNPD: S190; T193
- GLUD2: T410
- HNRNPA1: S368
- WBP11: S237
- CBR1: S56
- OXCT1: S170
- NUDC: S139
- GYS1: S663; T657
- PRKDC: T2649
- WAPL: S221; S223; S226
- SRRM2: S1415; S1320; S1329; T1413
- LMO7: S345
- RPL12: S165
- PHF6 (PHD finger protein 6): S120; S121
- CD2BP2: S194; S195
- TRIP10: T302
- SEC16A: S1905
- DDX59: S160
- PRKAA2: S176
- RPS6KA3: S715
- MDC1: S793
- NFIC: S290; S304; S310
- PCNP: S142; T139
- GBF1: S362
- TXLNG: S97
- NSUN2 (NOP2/Sun RNA methyltransferase 2): S716
- HIBADH: S88
- TLE3: T259
- CLIC1: S146
- CELF1: S161
- ZNF768: S83
- RPS3: T220; T221; T242
- EIF3D: S256
- CLASP2: S1029
- PDIA6: S245
- NUCLEOLIN: S563
- LIMA1: S188
- NOP14: S96
- BAG3: S289
- AFTPH: S151
- FLNB: S2094; S1336; S1433
- SEPHS1 (selenophosphate synthetase 1): T316
- PI4K2A: S51
- PAXIP1: S235
- EPN1: S428; T434
- SNTB1: S87
- RTN4: S7
- PPID: S5
- PDCD6IP: T724; T738; T741
- PSMF1: S152; S153
- MAPK1: T181; T185; T190
- TOE1: S348
- NUMA1: T2000
- HDAC7: S165
- GSPT1: S62
- GTF3C4: S812
- CCDC6: S240
- PALM2AKAP2: S383
- CLNS1A (chloride nucleotide-sensitive channel 1A): T223
- DDX19A: S85
- FLNA: S1459; S1533; S2311; S2319; S1343; S1630; S1938
- COPA: S173
- HNRNPH1: T107
- PRKAR1A: S83
- AKAP12: S181
- TRIP13: S18
- PABIR2: S115; S119; T112
- PAGR1: S237
- TACC1: S276; T275
- INPPL1: T958
- ADD1 (adducin 1): S12; S353
- CAT: S515; T511
- CHERP (calcium homeostasis endoplasmic reticulum protein): S823; S830
- NUP93: S430
- CSNK1A1: T321
- AFAP1: S264; S265
- SUGT1: S248
- MTRR: S171
- DHX38: T265; T269
- GPS1: T475
- CEP43: S160
- CTSB: S216
- ZC3HC1: S344; S359; S370
- POLR2A: S1913; S1920; T1912; T1885
- AMPD2: S61; S70
- LMNB1: S23; T20
- PALLD: S484
- LIMCH1: S58; T56
- KIF21A: S1239
- TRAFD1: S479
- TP53BP1: S380; T1056
- RPLP2: S74; S79
- NEK9: S29; S869
- PACSIN3: S341
- VASP: T335
- OXSR1 (oxidative stress responsive kinase 1): S359
- MDH1: S243
- Q9H3K6: T76
- KIFBP: S178
- NCAPH (non-SMC condensin I complex subunit H): S78; S81
- DUT: S99; T95
- DNPH1: S169
- ACLY: S481
- PTPN11: S558; T566
- WDR44: S96
- NAP1L1: T62
- RAVER1 (ribonucleoprotein, PTB binding 1): S14
- AHCTF1: S1214; S1218
- COLGALT1: S616
- NAP1L4: S53; T51
- PLIN3: S91
- ENO1: S263
- MTHFD1: T148
- CCT2: S143
- FKBP5 (FKBP prolyl isomerase 5): S13
- VIRMA: S1578; S1579
- APEH: S185
- CPS1: S1079
- UBA1: S776
- ARFGAP1: S343
- MAP1S: S733
- PABIR1: S143; S147; T149
- PCBP1: S190
- ANXA2: S22
- NQO1: S82
- HNRNPF: S107
- DIDO1: S1030
- MAPK1IP1L: S15
- CENPB: S156; T150
- CNOT2: T246
- CAPZB: S207
- RABEPK: S82
- USP19: S215
- RPS6KC1: S548
- STRN3: S229
- HNRNPK: S260
- NDRG3: S252; S272
- COPE: S307
- DYNC1H1: S3082
- PFKM: S636
- APPL1: S401; T399
- USP15: S229; T226
- TPI1 (triosephosphate isomerase 1): S80; T214
- TNRC6A: T791
- PXN: S106
- TRAP1 (TNF receptor associated protein 1): S515
- TSC22D3: S42
- TFG (trafficking from ER to golgi regulator): S197
- PPP1R35 (protein phosphatase 1 regulatory subunit 35): S47; S52
- ERCC5: S384
- SACK1A: S357
- PLRG1: S382
- PPP1R13L: S567; T123
- SEC24C: S328
- SEC31A: S186; S188
- SGTA: T81
- GATAD2A: S114
- SF3B1: S229; T223; T227; T207; T211; T328
- GTF3C5: S190
- NHERF1: S280
- GGCT: S136
- KLC2: S368
- PDZD8: S989
- KPNA2: S62
- EIF4EBP1: S65
- MTDH: S146; T143
- SET: S108
- IMPDH2: S122; S159
- PSMA1: S230
- GTF2F1 (general transcription factor IIF subunit 1): T389
- PDLIM1: S90
- MYO9B: S717
- YTHDF2 (YTH N6-methyladenosine RNA binding protein F2): S39
- CKB (creatine kinase B): S128; T35
- PSMD2: S16
- NUP50: S221
- STAT3: S701
- PMM1: S242
- ATF2: T69; T71
- RAMAC: S36
- TRIM28 (tripartite motif containing 28): S757
- FOXK1 (forkhead box K1): S445
- FASN: S974; T2204
- SFPQ: T687
- ARAF: S186; T181
- TOM1: S417
- HSPA4: T538
- P57059: S626; S634
- ARID1A: S363
- KTI12: S184
- UBR4: S619; S178; S181; S2730
- RNF14: S451
- ATXN2L: S589; S594; S111
- LMNA: S390; S22
- DYNC1LI1: S207; S516; T513
- SPAG7: S158
- MINDY1: S103
- DYNC1I2: T107
- MYBBP1A: S11; S1267
- NCOR1: S158
- CEP170 (centrosomal protein 170): T920; T1533
- PGLS: S178
- CAMSAP2 (calmodulin regulated spectrin associated protein family member 2): S1292
- EIF2B4: T85
- SHMT2: S396; T399
- TUBB: T55
- SMC4: S22
- TJP1: S1537; S912; S899
- UBAP2L: S470; T837; T840
- DYNC1LI2 (dynein cytoplasmic 1 light intermediate chain 2): S117
- CAD: S1038
- TNPO1: S103
- HNRNPL: S101
- NUP98: S612
- GCLC: S215
- PPFIBP1: S846
- RANBP2: T1144
- TERF2IP: S203
- PUM2: S26
- XRN2: T357; T363
- NIFK: T238
- ACTN4: T249
- TUBB4B: T55
- WRNIP1: T116; T85
- TBCC: S330
- HSF1: S307; T367
- CTTN: S418
- CCDC86: S113
- ATF7: T51; T53
- MYO18A: S164
- RPS27: S11
- ARHGEF5: S445; S450
- PCM1: S69
- FSCN1: S127
- GATAD2B: S122; S135
- TKT: S548
- FARP1: S510; S514
- DMD: S435
- VARS1: S301
- PRDX3: S225
- NCOR2: S2048; S2052
- PSMD12: S315
- GEMIN5: S810; S624; T807
- NIBAN2: S628; S633
- LARP1: S444; T449
- CLTA: S124
- PWP1: S57
- TACC2: S395; S399
- MARCKS: S27; S101
- EPS15L1: S255
- DCTPP1: S85
- TBC1D10B: T150
- RCN1: T76
- HSP90B1: S552
- VCP: S7
- ZC3H18: S613
- ANXA1: S34; S37
- AARS2: T673
- MCM3: T722
- ABCF1: S22
- ABRAXAS2: S280
- AIFM1: T517
- ARHGEF12: T684
- EEF1D: S71
- PTK2: T927
- HSPD1: S225; S70
- RPRD2: S928
- PKN2: T121; T124
- ATP1A1: S228
- CARS1: S102
- DDX39A: S25
- USP47: S822
- KLC4: S383
- ACTB: T229
- IRS2 (insulin receptor substrate 2): S1203
- GIGYF2: S189; S236; T188
- CEP55 (centrosomal protein 55): S425; T430
- SPEN: S1278
- YAP1: S313; T119
- SNW1: S224; S234
- PSMC5: T101
- WDR77: S176
- EEF1B2: S8
- AHNAK: S41; S93; T4100
- BOP1: T106
- SF1: S80
- GPHN: S270; S188; S194
- KLHDC4: S393
- EPRS1: S1350; S688; T737
- EPS15: S814
- ATF6: S104
- MLF2: S238
- TWF1: S143
- SCRIB: S1448; S504
- CLTC: S886
- ANKRD17: S1793
- PAICS: S27
- RANBP10: S309; S313
- TBC1D5: S539
- RBX1: T9
- GAGE12F: T40
- MSN: T469
- GSS: S415
- COPB2: S830; T799
- DCP1A: S485
- CTPS1: S578
- ILKAP: S13
- CEP250 (centrosomal protein 250): S2229
- TBC1D15: T672
- SRRT: S456
- GSTO1: S13
- ASS1 (argininosuccinate synthase 1): T219
